GO term: rRNA (uridine-2'-O-ribose)-methyltransferase activity
Species: Sus scrofa
Database: Gene Ontology annotations
Description: Catalysis of the reaction: a uridine in rRNA + S-adenosyl-L-methionine = a 2'-O-methyluridine in rRNA + S-adenosyl-L-homocysteine + H+.
Identifier: GO:0008650
Synonyms: rRNA (uridine-2'-O-)-methyltransferase activity
Parent terms: is a rRNA (uridine) methyltransferase activity; is a RNA 2'-O-methyltransferase activity
Aspect: molecular function
Evidence codes: IBA biological aspect of ancestor

Genes annotated directly (2):
- FTSJ3 (FtsJ RNA 2'-O-methyltransferase 3): enables, IBA
- MRM2 (mitochondrial rRNA methyltransferase 2): enables, IBA
